Organism: Nakaseomyces glabratus CBS 138
Source: Gene Ontology annotations
Aspect: biological process
Evidence codes: IEA electronic annotation

Genes annotated directly (1):
- CAGL0G03619g: acts upstream of or within, IEA

Further genes annotated to more specific terms (1):
CAGL0J01375g

GO term: amino acid transmembrane import into vacuole
The directed movement of amino acids into the vacuole across the vacuolar membrane.
Identifier: GO:0032975
Synonyms: vacuolar amino acid import
Parent terms: is a amino acid transmembrane transport; is a vacuolar transmembrane transport
Child terms with annotated genes: basic amino acid transmembrane import into vacuole (1); neutral amino acid transmembrane import into vacuole (1); glutamate transmembrane import into vacuole (1); L-tyrosine transmembrane import into vacuole (1); asparagine transmembrane import into vacuole (1)
